Organism: Sus scrofa
Source: miEAA, miRBase Seed family mature

microRNAs (1):
- ssc-miR-9855-5p

microRNA set: GUGUGUU
